Organism: Homo sapiens
Source: Alliance of Genome Resources disease annotations
Evidence codes: IAGP association of genotype and phenotype; IEA electronic annotation

Associated genes (1):
- RET (ret proto-oncogene): implicated via orthology, IEA based on Ret (Dme) | implicated, IAGP PMID:19719936; IAGP

Further genes annotated to more specific terms (1):
PRLR

Disease: multiple endocrine neoplasia type 2A
A multiple endocrine neoplasia characterized by medullary carcinoma of the thyroid, pheochromocytoma, hyperparathyroidism, and occasionally cutaneous lichen amyloidosis.
Identifier: DOID:0050430
Synonyms: FMTC AND UNCLASSIFIED; MEA 2A; MEA IIa; MEN 2a; MEN2a; MEN 2A syndrome
Parent terms: is a autosomal dominant disease; is a multiple endocrine neoplasia
Child terms with annotated genes: familial medullary thyroid carcinoma (2)
